Organism: Homo sapiens
Source: Human Phenotype Ontology gene annotations

Genes with this phenotype in their diseases (3):
- CTU2 (cytosolic thiouridylase subunit 2): microcephaly, facial dysmorphism, renal agenesis, and ambiguous genitalia syndrome (OMIM:618142, 1/3)
- DVL3 (dishevelled segment polarity protein 3): autosomal dominant Robinow syndrome 3 (OMIM:616894, 1/4)
- FBXO22 (F-box protein 22): Tayoun-Maawali syndrome (OMIM:621184, 1/15)

Phenotype: Hypoplastic right ventricle
Underdevelopment of the right ventricle.
Identifier: HP:0010954
Synonyms: Hypoplastic right heart syndrome; Underdeveloped right heart
Parent terms: is a Hypoplastic ventricle; is a Congenital malformation of the right heart
